Organism: Homo sapiens
Source: Enrichr library ENCODE TF ChIP-seq 2015
Set type: target genes near binding peaks of a transcription factor in ChIP experiments
Resource: http://genome.ucsc.edu/ENCODE/downloads.html

Genes (2000):
APC, DNAJC9-AS1, HLA-DRB5, JRK, TJAP1, TMEM260, FAM219A, TMC8, CMTM3, TM7SF2, RNF126, TMOD3, ZNF622, UQCC5, ETV4, CFAP97, PCCA, B4GALT6, TMEM230, PICK1, TATDN3, ANXA4, DPY19L4, DNAJC11, KDM4C,
SF3A3, LIN7C, LRRC57, TCIRG1, RSBN1L, ZNF586, XRCC5, LOC100506963, PPP5C, CEP290, ARMCX6, PRMT7, PAN2, ZSWIM7, AVEN, SFXN4, CIB2, WDR70, XRCC1, LOC100130581, NABP2, RSF1, MOGS, LCORL, CLCN7,
NME5, WDR27, ZNF501, MRTO4, MON1B, PTPN4, DNAJC24, SENP3-EIF4A1, MIR196A1, BAK1, DEPP1, LOC100505676, RAF1, ZNF689, SEC31A, EIF4EBP1, SPG11, RTL8A, SSR3, TLNRD1, YEATS2, USP34, LOC100128338, SPATA4, TLE4,
HSBP1, BBS9, TYMSOS, TAF13, TRIP6, SUOX, ZNF490, EXOC1, MSN, YIPF4, GFOD3P, RCC2, LINC02913, CLEC2D, RPAIN, SNHG11, ZC3H18, KAT2A, NDUFV3, MED6, MRGBP, XRN1, VMP1, PLEKHA1, DDX21,
FLAD1, ZNF211, RPL41, H2AX, ENO1-AS1, SEC62, DNAJC9, DDX20, ZNF30, CCDC82, NOP2, ENTREP3, LOC100507462, HIBADH, BIVM, DNAAF6, VTRNA2-1, LOC400950, CFAP210, HIC1, COA5, FITM2, OGFOD3, NDUFAB1, SPIN3,
RSU1, TBCD, CUTA, RPS9, DIAPH2, GPALPP1, C12orf43, KRABD3, TBC1D15, GIMAP1-GIMAP5, HAUS3, ING1, SLC12A5, LAMTOR3, GEMIN8, MIER3, HOTAIRM1, BORCS8, H2AJ, ZNF530, LOC100505687, MRPS14, RRS1, AMZ2, LOC728730,
RPS24, HLA-H, BATF, ENOX2, JADE1, EEF1E1-BLOC1S5, UBOX5, CCDC138, SLC37A4, ANO9, PAFAH1B3, CSRNP2, LOC100132273, PIGG, NFE2L1, KIFBP, MAP3K4, LOC728613, CLCN2, PIGC, LOC100288842, CCP110, IQCH, TSHZ1, CD101,
LOC100505715, YWHAZ, IFRD2, COX7B, TOX4, NAXD, CHUK, ATG16L1, FRY, MED21, VPS9D1, ALKBH3, HCK, LOC652276, ZNF880, SLC16A14, ERV3-1, NSMCE4A, PRKN, ZNF276, PLXNC1, COQ8B, SEC22B, DIP2B, RAB21,
PIP4P2, FHIP2A, BLOC1S4, EIF3G, CANT1, UCK1, CCNB1IP1, XRCC2, ZNF513, BPNT1, CD86, ARL6IP5, JRKL, LEO1, APPL2, PRIM1, HPS3, EXOC2, AGO3, AP1AR, MIR3928, KPTN, XTBD1, AP5M1, STK38,
KDM4D, LOC100507266, TMLHE, UQCRFS1, SELENOK, MRPL58, ZNF587, FSIP1, PRPF31, ZNF571, ZNF266, MBOAT1, KIF11, C2orf42, BSCL2, CCZ1B, TSTD1, ARL5A, SIVA1, TIPIN, GON4L, SPATA33, METTL2B, ARL2-SNX15, IL32,
RCBTB1, LSP1, RNF138, RCN1, ST3GAL3, DCPH1, RBM25, DPH2, CD80, ZDHHC17, STN1, ZNF890P, KIAA1328, TBC1D7, RPS11, GPR150, TMEM106B, PIM3, APTX, TTC21B, PIERCE1, SBDSP1, SPAG5, DPH3, CALCOCO2,
NLE1, IL6R, TOPORS, EIF2AK4, ARMCX2, PABPC4, SLC25A38, PPIF, STMN1, THAP5, BRK1, SPPL2B, DHX38, HSCB, ZNF629, PARL, VMA12, PXT1, KBTBD7, SNORD59A, PIGH, SNRNP25, GLIPR1, SLFN5, RPL17,
LIMD2, ADSS2, DIDO1, ZNF607, GPATCH2, POGLUT2, BOLA3, PEX19, PARN, STK16, ATXN7L3B, TBC1D12, LOC284408, PSKH1, HSF1, NOAZFP, LOC150776, WDR31, RIOK1, ZNF615, DNAJA2, DUS2, SERPINH1, SNORD76, TM2D2,
BAG4, MIR3655, REPIN1, RICTOR, PMM2, ABCD1, FAHD2A, CCNG2, ANKRD16, FBXW2, ABCD4, NUP205, TTLL5, DCDC1, ZNF43, ZNF544, APPBP2, ALDH18A1, SRPK1, TMEM41B, ARHGEF18, CALM1, PSMB8, NGLY1, RIDA,
TMEM9, MAPK8IP3, IDNK, CXCR5, KANSL2, GSR, FANCF, AP3D1, GGA2, SRRT, PIGM, OTUD6B, TFDP2, ACAD9, FAM8A1, FADD, MCTS2, FBXO32, ADCK2, AHI1-DT, VAC14, TIMM8A, MLKL, SGPL1, DTD1,
ZCCHC4, RNF146, CCNI, PECR, TRMT10B, RIOX1, ACAD10, UTP25, PPP6C, SH2D2A, RPL27, HIGD2A, BIRC5, ZNF589, FZD3, HEMK2, YKT6, TEDC1, SUPT6H, SLC29A1, ZNF71, ITGA1, PRELID2, CPEB3, TMUB1,
ZNF625-ZNF20, MRM1, DNAJB14, CNOT9, SFI1, LOC285626, NME3, ZNF738, PRDX2, SLC30A5, CCNE1, CCDC127, FSCN1, ATF4, PLAC8, ZBTB49, STAG3L4, RANGRF, PPP1CB, EMC1, CALR3, IMPACT, NTAN1, ANAPC16, CWC27,
RPL32, FRYL, MTMR14, SNX14, SAMD4A, THYN1, RERE, INPP5B, MECR, SURF6, ZNF493, FAM227B, NBPF3, TBL3, DNAJC28, SEC11C, B4GALNT1, PDXK, EXOSC6, RABL2A, DYNC2I1, ANP32B, MIPEP, PLPBP, RABGEF1,
KPNA5, AKR1B15, CFAP57, CD244, MIEF1, NAA38, ELP1, ZNF585B, TTC14, DMAP1, SURF2, HAAO, ZFAND1, KLHDC2, GNAI3, CRLF2, CSTB, TMEM60, EGLN3, ZDHHC9, PFKM, NIBAN3, VPS37D, RNF10, PKIA,
METTL13, IL2RB, DNM1L, TMEM223, THOC1, NEK7, TIMMDC1, TRPM7, HADHA, FKBP1A, RHOT2, UBE2W, SNRNP48, SNORA81, EIF4G1, TSPAN17, RBM7, EMG1, GFI1, RSL1D1, SMIM11, FNBP1, MRPS21, POLD4, SRD5A3,
CDC14A, ARF3, EAF2, NDUFA5, MRPL50, SLC35F6, TOR1AIP2, LOC401463, LOC100506714, TOR1B, DNAJB1, MRPL22, MEGF8, WDR4, AKAP8, MED9, RAD51D, EXD2, DTD2, TMEM184C, XPNPEP3, SLC35A1, BBS2, POLM, GINS4,
CSRNP1, TMCO6, METTL9, RFX2, KLHL17, LYAR, LLPH, DENR, ARHGAP5-AS1, NHP2, RPL17-C18orf32, TUT1, PURA, URB2, CHD9, ABCB6, IL12A, DEPTOR, CEBPZ, ADAM28, C19orf53, PMS2P3, AGTRAP, BFAR, ARMCX5-GPRASP2,
IPO4, GOSR1, RGS2, DDA1, HMGXB3, SEC14L1, NDUFB7, STYXL1, GIMAP1, COX16, RAD54L, GSTK1, FASTKD1, TOP3B, DDB1, ATN1, ZNF438, TRAPPC5, DPYD, IER3, IRAK1, RARA, SUGT1, MARCHF3, TMEM18,
AFG2A, DDX17, ALAD, FLI1, MRPL46, XRCC6, DEF6, NSL1, UBR2, METAP1, SUPT20H, RNASEK, ZNF776, AGBL2, CYB561D2, RNF123, MYLK-AS1, MYO6, SUCLG1, SURF4, EEF1A1, KLHL24, RAB33A, GNPTG, USP39,
ZNF837, UBE2O, POP5, HAUS2, SPCS2, DNAJC8, HNRNPM, ACADVL, IFI30, NECAP1, SIDT1, ZNF440, TGOLN2, HSF2BP, RRP1, SPG21, ZNF233, NAPA, ORAI3, CELF1, HMGA1, SLC37A2, RNF122, AAMP, TRIM56,
RRP8, ATP5MF, MRPS31, PLIN2, PEX13, REST, MRPS26, FDFT1, SLC9B1, BIN2, TBC1D10C, TECR, GAPVD1, RAB5C, LOC100134229, LOC642846, MORN2, MGAT2, SNAPIN, NUP58, WDFY2, EFNB1, MRM2, USO1, EPHB1,
NUP93, DCTN1, DDX47, BAG5, RPS26, RANBP1, FADS1, PIGY, SAAL1, YIPF1, CCDC39, C8orf58, NOD1, TMEM33, UBAC1, BET1, PSMB6, TMEM120A, REEP4, SMUG1, TK1, LY9, IQCE, KLHL20, DPY19L2P2,
CINP, WDR53, HNRNPA1L2, GGCT, CDC23, MAP4K5, DRC2, VPS37C, N4BP3, ING3, RNF113A, USP22, SCRN2, NSMCE2, ABCA11P, LRRC28, VRK3, SHARPIN, TMEM140, CAMK4, SMG8, SNHG9, RNASE6, CCT5, ZNF780A,
TMEM132A, APBB2, HNRNPUL1, RPS19, HAVCR2, TMEM214, GRHL1, GLMN, VTI1B, ASH2L, OAT, IGHMBP2, ZNF470, SETD2, TYW1, UBALD1, NOB1, PLD1, BLOC1S3, HAT1, CNNM4, MTCH2, SERINC1, FASTKD3, NOL7,
LOC100507564, KICS2, ESAM, RPL31, SLAMF7, MRPS12, MRPS17, TRAF6, P4HTM, TNFAIP1, MASTL, ACTR3, INPP4A, TNPO2, NOSIP, TADA3, SAP30BP, GYG1, PARP1, GDE1, HAUS5, SERPINB9, SLC35E1, ZNF805, URB1,
H2BC18, SCRN3, RPN1, TST, ICAM3, SLC25A15, AP2B1, CORO1B, NDOR1, SEC22A, MKLN1, FAM86C1P, GFM1, ARF4, SH3GL1, ILDR1, LIPT1, P2RY8, DDX18, LINC-PINT, KLF3, CDC42SE2, TCTN3, ZC3HAV1L, UQCRQ,
MATCAP2, SAT1, STAT2, RPL37, LAMTOR1, POLR2K, MIR3939, FANCG, ARAP1, AFG2B, MRPL30, EXPH5, LCA5, CFAP410, CD68, EEF1E1, MED18, MRPL45, ETNK1, MBD2, NPC1, CDC50A, ATP2A2, COASY, CETN2,
DHX40, EIF3D, SLC20A1, METTL27, SLC38A7, SURF1, MED12, GSPT2, NFX1, ACOT7, CRLF3, PDLIM2, TRAFD1, POLE4, TTC5, IL18BP, AGPS, YIPF5, SMARCE1, C8orf82, CCDC121, SWT1, ERCC6, CPQ, PBDC1,
KDELR2, JDP2, ZNF518B, GNAL, VPS33A, NKG7, ABCA17P, SBNO2, PSMB5, AP5S1, METTL21A, INTS1, UBL3, OGDHL, TFIP11, UBA6-DT, ELOC, GORASP1, ENO4, VTA1, BTRC, PLA2G15, MIR1248, TTK, CASP2,
TPGS2, ATXN3, FAM78A, RPLP0, UBE4A, NEU1, PTCD2, GATC, BBS1, CLINT1, DNAJC1, GIMAP7, ERLEC1, ARHGEF39, CUL2, CSTF3, HERPUD2, HOOK2, RAP2C, WDR89, IFT56, TPK1, AASDH, GCC2, CCDC191,
SMDT1, LMBRD2, CFAP263, CCNF, FARSA, TTLL4, PTRH2, NIP7, GTF2H3, SLC7A7, APIP, PSMG3, SPTLC1, ACCS, LINC00115, FBXO10, BMS1P4, GTPBP10, TMEM101, SNHG1, TTC21A, TOMM22, CLN5, TSLIG3C, CTCF,
UAP1, ATP5IF1, CHERP, C9orf85, LAMC1, ENTPD3-AS1, PIK3CD, USP6NL, KIAA1143, C6orf120, EFCAB7, BIN3, SPATA32, CEP126, RBM26-AS1, LOC100128164, TRIP4, PTCD1, LOC100130691, SLC16A11, ZC3H10, CDCA5, DPP7, THAP9, RABGGTA,
LOC100507173, STOM, CDK6, ABHD18, NHLRC3, DBT, GPATCH8, SEC13, DNAI2, TALDO1, DENND2D, TTI1, TDRD7, WWTR1, ATP5MF-PTCD1, XAB2, ZNF624, FUT2BP, BANK1, ARPC1B, CCT6B, UPF1, SPATA24, TMEM135, HMGCL,
BORCS8-MEF2B, FLJ32224, SLC37A3, SMAP1, GPKOW, AKIRIN2, TCP11L2, MGC72080, UBL5, ALG8, ABCA1, KIF6, LIPH, TRIT1, FOXJ1, RRAGA, FLT3LG, CD38, TCEA1, DHODH, ZBP1, TMEM273, SPAG8, MRPL3, KLHL8,
IKZF3, TVP23B, ZNF568, NDUFAF4, CDK7, H4C9, GRHPR, RILPL2, PPDPF, RAB29, ZNF746, CCDC126, DHRS4, ZNF174, CREB3L2, IFI16, ETHE1, ASL, PUF60, PLK4, SPHK2, IL4I1, LMTK2, FKRP, EPS15,
RBBP9, SPI1, RMI2, TRMT10C, FASTKD4, SRRM3, COMMD8, TUBG2, OSBPL7, CYB5D2, JUP, ANKRD13C, ACTR6, RASGRP4, ASB7, YTHDC1, SUPT5H, HPS1, AP2A2, BASP1, ACSF3, DGCR6L, TRUB1, ZNF286A, ZNF724,
CCDC51, HROB, EDF1, LINC00114, IRAG1-AS1, DPH7, SLTM, GSTZ1, LOC100129046, CCAR1, CFAP36, NCAPH2, CYTH2, RHBDD2, FBXO31, SMAD5, TATDN2, FGD2, PPP1R8, EIF2A, PDCD6IP, TAF1C, GBP4, CD82, SENP1,
FAM120AOS, LOC100130451, NUDC, NUB1, IPO7, RPL11, CSTF2, ASB8, EMB, ZNF331, SLC11A2, EXD3, BYSL, BUD31, ZYG11B, COX18, DEPDC5, FDX2, KLHL11, WASHC2C, SNRNP27, TSLIG3B, CYBC1, POLR2C, AP1B1,
SEC24C, PIH1D1, OCIAD2, MIR1539, DGAT1, PATJ, COMMD4, GIGYF2, EIF3I, PDRG1, ZSCAN9, ZNF780B, JMJD8, C1D, ZMAT2, RNF181, HEBP2, SLC25A53, PRELID3A, VPS25, TIMM29, DCP1A, ASB3, RNU11, TEP1,
SSBP1, TIMM10B, CHMP1B, GPR18, EFNA4, BRF2, EBI3, RPP14, CTNNB1, CD200, CCT4, NAPG, ATF2, MARCKSL1, DNASE2, LAGE3, SLC1A4, UNC79, M6PR, GTSE1-DT, AMDHD2, NAA25, EZH1, NOC4L, XPO4,
PRIM2, PLEKHM3, LOC100288069, B4GALT1, STRADA, SNRNP200, SLC35F5, FBXL6, ANGPTL6, FIZ1, FBL, ATP5F1C, C10orf88, SH3KBP1, LOC644656, PFDN4, MIR100HG, USP21, PSMC3, LOC100507250, ZNF93, HLF, RBM41, RNU4ATAC, PPM1G,
UBE2K, EXOC6B, SAFB2, UIMC1, SIAH2, DCAF16, AMZ2P1, MOB3B, LOC100507240, MED25, HDHD2, DZIP3, LOC100506930, LIPA, KPNA6, CALR, BAX, OSBPL8, DDX39A, MCPH1, LPGAT1, ITPRIPL2, SENP3, DUSP5, CCNB1,
FAM32A, SLC35G1, EPRS1, WDR35, ERGIC1, LYRM2, XRRA1, MAPK14, SRP19, BTG3, TSC22D4, TLCD3A, PIGT, EIF2B3, LOC100506746, LOC339803, ZNF324, LPIN1, TCF25, DUSP12, RPPH1, FAU, CRYZ, MAP4, XRCC4,
ORC3, ARMC5, KDM1B, CD320, NID1, PSMC1, TSPAN12, NAPB, ZNF445, SCARNA2, HJURP, ABCD2, LCMT2, PTPN23, PIGK, SLFN11, CCT8, RSAD1, NEURL3, APBB1IP, ZNF564, CCL3, ZNF813, HSPBAP1, KPNA2,
ZNF576, DNAAF1, MIR3917, NEURL2, PCYOX1, ZNF562, NLRP1, LRRCC1, CHCHD3, ADAM10, RIC3, ZNF841, POLR2B, SNX19, MCM6, DSTYK, SLC1A5, PSMD12, ANKFY1, INTS9, FOXO1, C6orf89, CLEC16A, UBAC2-AS1, SNHG7,
MRPL20, LOC100134368, TMEM203, IER3IP1, SFT2D2, CD99P1, CDK4, ZNF625, ACO1, ZC4H2, THAP7-AS1, ZNF461, NUDT22, MCM8, RPAP2, UBXN1, CAST, GDAP2, ZNF599, STAM2, ZNF44, RNF141, RNASEK-C17orf49, SLC30A7, RABGAP1,
ARV1, BDNF-AS, TNFRSF10D, MRPL16, CISH, POLD1, GALT, R3HCC1, FARP2, KCNQ5, COMMD9, POLR2H, MIR4466, ZNF593, NOL12, HDHD5-AS1, TNFRSF17, COPG1, ZNF429, GMFG, RPS27, TLE3, MYO9A, FAM204A, RETSAT,
WASHC5, ISG15, TMEM208, SPRTN, ZNG1C, USP10, POLR3GL, ZFYVE1, LRRC8D, RASSF5, TCHP, RNF41, DNMBP, VPS4A, NDUFB3, CASP8, LOC100499227, TRPT1, METTL14, DCLRE1C, CBX3P2, MARS2, PTPN6, SNHG20, VGF,
ADM, TRAPPC4, EMC10, C1GALT1C1, RTF2, GADD45B, LOC729852, PEX10, PSAP, MAPKAPK3, TMEM170A, SLC25A44, MAP3K20, CPSF1, MCOLN3, ATP6V1F, SPATA2L, PCGF5, POFUT1, ALKBH4, MAN1B1, PRR29, TOMM70, MFNG, INTS2,
CCDC102B, P2RX7, XPNPEP1, GNL2, NR1H2, MYSM1, GPX4, NOL10, AURKB, TRMT1L, DKC1, ZNF767P, RPL10A, TRIAP1, ZHX2, ZNF740, TNFRSF13C, GEMIN5, SLC25A20, SF3B3, PRUNE1, PWP2, FAAP24, SPRY4, FBXL8,
NCKAP1L, PSMD4, MAFG-AS1, ALG10, TNFRSF10A, SCNM1, CDAN1, POLR2M, UHRF1, SKAP2, HELZ, HNRNPR, NEK1, SETD1B, ZMYM1, SNX9, PHETA1, SLC16A3, PHACTR4, ZNF512, CARD16, ABHD13, GEM, ACAP2, LSM3,
GUSB, VBP1, INCENP, FANCE, CEPT1, RPL3, RFESD, MIR639, PDCD2L, ACBD5, METTL4, LSM7, RNF207, ZNHIT3, SUGT1P3, TMEM167A, ZNF660, XPC, IPO8, MIR2110, EIF6, DTYMK, UQCRB, MRFAP1L1, KCTD21,
RPL24, NSMCE1, ZNF708, HBS1L, LSG1, COX20, GIT2, VPS50, ARPC1A, ATP6V1H, NUP54, POMT1, EP400, SNX13, SLC25A37, XIST, APOO, THSD1P1, PPP1CC, FTO, ZRANB2, SLC25A4, CERT1, RPS7, CIAO1,
COPS7B, DLD, UFSP2, CTNNBL1, RPF2, ENTR1, PFDN5, ZNF134, EEPD1, CYB5R4, ZNF610, ZNF17, ZNG1E, ATG5, MDM4, UTP11, IDI1, S100A13, FAM43A, RGPD8, RRBP1, RPL38, TFG, TESMIN, RHEBL1,
LINC00954, SMAP2, SPOCD1, MRPS2, DNAJC30, MED1, TBC1D30, GPS1, GLI4, EGR4, TARDBP, UBE2G2, ARMH1, SYS1-DBNDD2, CD300A, SNIP1, MTRF1, WDR7, AIMP2, WDR55, TRAPPC2L, RRP1B, LOC388796, FRG1, PPIL4,
SLC19A1, FOSL1, NAA16, PIAS3, TMEM41A, POP4, LRRC25, IFT70A, ULBP2, KDM3B, SPDL1, SPATC1, MYL12A, LOC728752, SLC52A2, ZNF551, MIGA1, NOA1, TOMM34, LARS2, ZNF417, KIF15, CIRSR, GTPBP3, NKAPD1,
NCOA4, BLOC1S2, ACAT1, UQCRH, ARFGAP1, ZNF169, KAT6B, ARHGAP45, ZMAT1, SPA17, TNFRSF19, STK11IP, ZXDC, MIR4470, FANCB, DCUN1D4, CRLS1, LENG1, NDUFAF1, LAX1, GALNT4, BLM, MMACHC, ARL8B, ZC3HC1,
GPAA1, ARHGAP11A, STK36, SS18L2, PHF21A, ALCAM, KPNA3, TAF1A, MRPS10, EXOC5, PSTPIP2, TXNDC12, DECR2, NANP, SF3B5, HMCES, FBXO22, FAF1, SEPHS1, GAR1, GPD1L, TYW2, LARS1, FLNB, OS9,
P3H1, PAAF1, MRPL21, TMEM107, NSUN5, PBXIP1, MRPL45P2, ADPRS, SNAPC2, POLR1C, ZNF253, ARF6, KIAA0825, GLRX3, GSTT1, METTL3, TMEM168, IGFLR1, RPA2, ATP13A1, CTU2, DHDDS, GPR171, TEX30, LDAH,
EFL1, WDR83OS, ARHGDIB, L3MBTL2, UPP1, RPS21, POMT2, CABIN1, ARMC10, LINC01547, ZNF519, ALG2, PAPSS1, NELFCD, CENPP, ZNF777, LPCAT3, RNF185, CFAP61, PSMG3-AS1, GOLM2, PDF, RTN4, MRNIP, ZFP3,
KIF5B, CCDC32, ALS2, ZNF765, MANBAL, TMEM80, FSD1L, ALDOA, IFNAR1, RBM17, SLC38A9, AASS, ASAH2B, CNBP, ATP6V1C1, WRAP73, COQ10B, ZBTB24, RHOA, MEST, SECISBP2, PXK, POLE2, FASTKD5, CPSF7,
MARK2, CIAO3, TMSB4X, SULF2, ZNF282, COPS4, C3orf62, ACTL6A, ITCH, BPGM, FIGNL1, ATG4B, COL6A4P1, TKFC, NUFIP1, LOC100132891, TACO1, CLEC17A, QDPR, INAFM1, FGF14-IT1, NOL9, CYB561A3, SDF2L1, MRPL49,
KRCC1, ARL2, GPATCH2L, ALG14, C6orf52, CFAP251, RPL13, UGGT2, RPL18A, DCAF6, MDH2, PLA2G6, FBXO34, LOC440944, ANKRD26, HSDL1, MRPS25, ANKRD44, LOC283481, KLC1, ZNF621, CHD8, TMEM35B, UBA52, MOSPD1,
TLE6, CCDC9, SH3BGR, MTRR, CIAO2A, ZFP1, TMEM129, C16orf86, DYNLT1, HECTD3, CLNS1A, LRPAP1, RPS19BP1, METTL18, EEFSEC, LIG4, MRPL43, TBC1D13, ABCF2, NUDT1, SPATA2, MLH1, NDUFV1, RLIM, TOMM20,
ZNF611, WDFY1, ALDH4A1, IFITM1, SNX4, FAM120B, ZNF239, ARMCX3, FBF1, ERG28, DESI2, ARHGEF17, ATE1, ABCC10, LINC03040, NCOA3, PTDSS2, UTP14A, TWSG1, NPAT, MRE11, RGS16, PPCDC, HIPK3, NDUFA6,
PSMG4, SMARCD2, HNRNPAB, MIMS1, MRFAP1, CFAP53, GOT2, IP6K2, TTC9, NAT9, TRIM61, ABHD12, THOC5, HINT1, SAR1B, KHK, DCAF10, C11ORF48, ERO1B, ABHD5, CHM, APOBEC3C, EDC3, ABRAXAS2, GLB1L,
ECHDC2, PABIR1, LOC440288, ZNF829, ANKMY2, G6PD, TBC1D31, EDC4, RRP7BP, PGPEP1, GNA13, ITGB7, MED4, EIF3M, SH3BP1, TTC27, RABGGTB, NFXL1, ZNF563, MMAA, RHOB, NIF3L1, MAT2A, PRPSAP2, ZNF561,
EPOP, PA2G4, EIF3J, UBE2D1, ENTPD6, MRPL11, LRIF1, IL1RAP, ERCC3, RAB39A, KDM5C, RBSN, LAP3, BTBD1, DPM3, MCUR1, SLC7A6OS, ACSL3, RPL30, SMIM12, GAB1, VPS13D, RPS28, PNMA1, MFN1,
CLDND1, PEX7, PPP1R42, GPR160, MPHOSPH6, IRS2, MKNK2, DHX8, KIF20A, MAGOH, ACP6, CNOT4, TXNL1, RNF170, PMFBP1, LOC253039, RNF43, CCR1, SP2, ATP6V1E1, TOR1A, PLPP5, CCDC78, COX8A, ABHD10,
BOLA3-DT, PIP5K1A, LYSMD1, TMED9, RELT, SIRT2, ETFB, CTDSP2, VAPB, SNX1, CCDC43, AQR, RGS5, CDC20, WDR43, XYLB, MRPS9, IFT43, PNPT1, XPO6, RMND5B, YTHDF3, LOC100506474, PLEKHF1, CANX,
PARPBP, ZNF432, MTRES1, IL12RB1, SMURF1, PIGL, NEK9, ARFIP2, NELFB, SIKE1, STYK1, RAP2B, NDUFB10, NDUFAF7, PPP3CC, AKR1A1, SFMBT1, PPP3CA, FKBP3, NDST2, DNAJC2, EOLA2, MRPL44, OARD1, CD37,
DCTN2, CHCHD5, NECAP2, SMARCC1, SAC3D1, NDUFA12, RARS1, RNF25, ZC3H15, TSEN15, NRM, DSCC1, BUB1B, ABHD17A, TOMM6, DFFA, IRF3, SEC23IP, JAK2, EPCIP-AS1, VAPA, TUBB2A, TMEM116, ANKRD54, ATPAF1,
SAXO6, BTN2A2, STAT3, GSAP, VPS37B, PSMD13, C8orf76, BPNT2, ZNF251, SMIM8, UTP20, SERGEF, ADNP2, NOTCH2NLA, NHLRC4, YIPF3, SLC17A9, CCDC159, CEP55, SEMA4F, ADAR, SEMA7A, LZTFL1, RPP38-DT, BAP1,
FKBP1A-SDCBP2, TUT7, ZNF197, TIMM10, LOC728558, RWDD3, MBTPS2, PIAS1, RNPC3, PARP8, MIR4515, ISCU, TMEM169, ZNF107, SPRYD4, ZSCAN21, LOC100616668, DPH1, CEP170, TUBGCP3, MRPS33, RSRC2, IPPK, GORAB, HAX1,
LOC100133957, CFAP70, RGS9BP, NDC80, PSMD9, GGNBP2, KCTD18, MMS22L, ERBB2, RABEP1, ORAI1, PRSS30P, BNIP3L, PEG10, ELP4, AHI1, EIF2S2, PLAAT4, WDR5B, LOC100128398, NOP10, ZNF101, HEATR1, RBM45, PAGR1

Gene set: TBL1XR1 GM12878 hg19
